Simvastatin and niacin
Homo sapiens, DSigDB

Evidence: text mining of abstracts

Genes named with it (193):
- GFAP: PMID 19895202, 22683506, 21414721, 23208905, 21949812, 24392131
- ROS1: PMID 24388572, 22365145, 20354828, 21130456, 21874649, 23933099
- RNASEH2A (ribonuclease H2 subunit A): PMID 20034462, 20619839, 22386866, 21176401, 19887846, 21477071
- TRAPPC9 (trafficking protein particle complex subunit 9): PMID 20833152, 21684542, 21604451, 22716163, 22876619, 24205729
- ABCA1: PMID 19892847, 20034462, 20595220, 20595220, 23136402, 23136402
- HSPA5: PMID 20627192, 22213157, 23376721, 23879968, 23298496, 23354132
- IL27: PMID 24778705, 24419251, 24419251, 21181364, 21985375, 24159421
- SREBF2: PMID 24755036, 23166513, 22355094, 19915177, 24768901, 20951395
- NHS: PMID 23377607, 21847445, 21546385, 23211261, 21685482, 22734606
- SLC17A5: PMID 21364936, 23451501, 19731022, 24273892, 21920996, 22068809
- CD34: PMID 20035077, 24182349, 20354828, 22076751, 23680469, 22107808
- RAP1A: PMID 20018177, 22120639, 22144680, 21839782, 21233409, 21233409
- NSG1: PMID 24708688, 24002330, 23933099, 23936432, 23727160, 24535918
- LEP: PMID 20338208, 23674518, 20505518, 21643812, 23542580, 24447090
- CYCS: PMID 22144727, 20558777, 19432822, 23130901, 20043868, 21250597
- PRSS53 (serine protease 53): PMID 24636047, 21981797, 21981797, 22380001, 22417713, 21318593
- CXCL12: PMID 24589359, 23240923, 23240923, 19834333, 21931640, 21931640
- APOE: PMID 20308781, 21228258, 24713533, 23100282, 20339536, 21867541
- IRF6: PMID 23747588, 24117880, 21367616, 21278325, 24851101, 22182511
- PGP: PMID 23561831, 23092297, 22014341, 22510595, 24119011, 24880141
- SIM2: PMID 22420870, 22092686, 23102098, 24143094, 20381859, 21438610
- APOA1: PMID 20854650, 24974575, 20195290, 22410123, 21216833, 21122686
- IFNA1: PMID 21440087, 22664637, 21856936, 22537858, 21408089, 24720535
- ACHE: PMID 24623264, 22796225, 20531065, 22902202, 21553703, 21831304
- ROCK1: PMID 20629317, 23335799, 23056429, 20378830, 20408897, 22127053
- RBM15: PMID 20377476, 22087046, 21095263, 21663949, 24280596, 24259696
- IGFBP1: PMID 20939014, 22182511, 21839782, 23335094, 23335094, 23838355
- MMP3: PMID 21863259, 21863259, 23159100, 21551022, 21551022, 20607595
- CBL: PMID 23243438, 22748975, 22805089, 20670683, 21268089, 21700485
- CYGB (cytoglobin): PMID 24790817, 22627182, 21443601, 22616871, 21495633, 24528687
- CEACAM1: PMID 24471035, 21431270, 22399266, 24604311, 24934344, 20952225
- PLAT: PMID 24118905, 20090317, 20411804, 21688044, 21688044, 22261711
- CD4: PMID 21437040, 23082133, 21717822, 21681055, 22331026, 20126646
- ZNF273: PMID 19929592, 22705092, 24170639, 21811018, 24907641, 24907641
- SH2B3: PMID 20546258, 20546258, 24755036, 24755036, 20048381, 23316227
- DLD: PMID 24169290, 21636071, 23590933, 22417713, 22076751, 24682252
- SERPINA5: PMID 22398674, 19495819, 22548915, 23098611, 21311899, 24283110
- CAD: PMID 23145805, 22548915, 24267226, 24309441, 23088806, 22364258
- CETP: PMID 22902152, 20489031, 20005542, 22089718, 24452615, 20195290
- PCNA: PMID 21211366, 21693384, 23941653, 21094864, 21267389, 23888175
- IL18: PMID 24725831, 23618917, 23618917, 21558878, 21387693, 23944632
- GLI2: PMID 19733353, 20143196, 19647295, 23944632, 24325778, 22989505
- INS: PMID 22274883, 23826679, 21897230, 20308781, 20609294, 22818818
- HBA1: PMID 21931862, 22658532, 20496415, 24774750, 23059402, 22705060
- CASP3: PMID 23275311, 19555424, 20034462, 21968084, 21729534, 23295770
- BDNF-AS: PMID 20851742, 22405262, 22405262, 22683506, 21345987, 23253673
- HMGCR: PMID 20413733, 22132374, 22352916, 22985805, 19343539, 20843083
- PPARG: PMID 20846454, 23620550, 24604311, 21283543, 23500059, 24100891
- NDUFA2: PMID 20615506, 21985375, 20580035, 22901757, 24134608, 20885069
- ESR1: PMID 21813413, 21324392, 23216985, 20359358, 20729289, 22295098
- BEST1: PMID 23784551, 19880111, 24628528, 21242642, 21555659, 21936625
- IFNG: PMID 24169290, 20226696, 23418599, 20440076, 20676966, 24720535
- PARP2: PMID 19432822, 24846270, 20464445, 20298590, 22287227, 23666471
- CDT1: PMID 21448309, 24528687, 24528687, 23911231, 25084202, 20933082
- HSD11B1: PMID 20196739, 20383571, 23871987, 23181419, 19965573, 22520249
- IGLL1: PMID 21339392, 24733570, 24139138, 25097572, 21277016, 21731566
- FCGR3A: PMID 24169290, 20615506, 22366371, 20580035, 21611899, 24134608
- KIF6: PMID 22135385, 23979174, 21458191, 21871624, 20215968, 23236363
- PHETA1: PMID 21811018, 24489959, 23300151, 23177985, 22164402, 20932952
- MMP1: PMID 23087098, 23087098, 18722681, 20417291, 22298164, 22822545
- MMEL1: PMID 20721515, 21740551, 22409214, 22298164, 19631345, 21467120
- ALB: PMID 23314557, 22529488, 21624078, 20163285, 22759385, 23232151
- NFKBIL1: PMID 21243006, 24263182, 20045601, 21560474, 22505549, 22617227
- CASP9: PMID 22012179, 21250597, 23434428, 23727160, 22759742, 21958871
- TNNT1: PMID 22576673, 22575316, 21453832, 20339536, 23219296, 21185503
- TAOK1: PMID 24135266, 23678211, 23085058, 21764683, 22302208, 20060890
- SLC25A20: PMID 24296319, 23954171, 20012515, 24642922, 21070928, 21395534
- MCL1: PMID 23652826, 19926543, 20737288, 22995518, 23604713, 21112949
- VEGFA: PMID 20159699, 21211366, 21862649, 21862649, 22683506, 22452999
- ACKR5: PMID 24135266, 23159435, 20858481, 23747588, 22658637, 23817506
- POTEF: PMID 19930424, 20627192, 20627192, 23517776, 20427495, 23782756
- IFT46: PMID 23644090, 24041741, 24041741, 21467120, 20821229, 23059402
- RYR1: PMID 22462750, 21795085, 21795085, 20489141, 22851008, 24004537
- BCL2: PMID 23821030, 22668016, 21729534, 21777583, 23391769, 23769741
- VWF: PMID 20159906, 20447530, 22700717, 24080592, 21392096, 23083056
- SELE: PMID 23751018, 21827677, 22448235, 22056374, 22245985, 21994025
- DECR1: PMID 23085091, 24680269, 22725250, 24111702, 23435541, 22192670
- SLC7A1: PMID 24160562, 22694979, 23933099, 24264056, 21561620, 22130356
- POMC: PMID 24200505, 24146616, 20360626, 21918126, 21427842, 24330280
- ACE: PMID 23018668, 21813413, 23253702, 21272851, 21996648, 24194563
- PLXNA3: PMID 22167570, 21763653, 24156645, 21555659, 21685482, 20127896
- FN1: PMID 21395587, 22302208, 24083846, 23250325, 21864337, 22720799
- PTGS1: PMID 22907227, 23352311, 21680706, 23279934, 19946014, 20640495
- PPIG: PMID 24215190, 22627182, 24636047, 20178046, 23256625, 23252948
- CYREN (cell cycle regulator of NHEJ): PMID 20229888, 20431290, 21259368, 24302484, 20494361, 23472079
- PITX1: PMID 20875810, 20494361, 23719587, 23356580, 21441616, 23727085
- TLR4: PMID 21903856, 21903856, 22547143, 20923771, 21985375, 20580035
- HMGCL: PMID 21417623, 22547143, 21963953, 24876874, 20653359, 24342780
- CYP2B6: PMID 23102978, 24474032, 24430948, 24701824, 20962060, 21384516
- RAPGEF5: PMID 23868902, 22700717, 20299362, 22652724, 22711753, 24720535
- EDN1: PMID 22057138, 22392066, 22392066, 20182452, 23672611, 23672611
- ACSM3: PMID 23230690, 21826581, 21125471, 21434892, 19944163, 23328604
- ISYNA1: PMID 20558777, 19672105, 21947883, 21130456, 21700485, 23878735
- ARCN1: PMID 23142156, 24091482, 21211366, 20549778, 21495837, 24182349
- DDR2: PMID 24800150, 22155916, 21885977, 22246008, 23960069, 24556747
- IGLL3P: PMID 23143672, 21334020, 22179944, 24032417, 22877813, 22101878
- KRT6B: PMID 24205041, 21810695, 22089108, 24836125, 24513465, 24650199
- LDHA: PMID 23057007, 20361961, 21545622, 24482148, 21654332, 21305853
- TSC1: PMID 24370551, 23947572, 23947572, 20060890, 21482669, 21482669
- ACACA: PMID 24366071, 24681146, 24518291, 24474185, 21330241, 24633723
- EBM: PMID 21489086, 21585411, 24604524, 21298656, 22541748, 21044751
- ICAM1: PMID 20351266, 24795052, 23583640, 21349799, 23533763, 22811752
- F3: PMID 22214843, 23410754, 23740299, 24016468, 21496220, 20142117
- GPX1: PMID 23311162, 24160562, 19786892, 23750308, 22860462, 23844365
- CSF2: PMID 22451024, 23879849, 22654903, 24995121, 22939729, 22939729
- PGD: PMID 23846804, 22805089, 21069265, 21521932, 19854496, 23044320
- ITGAL: PMID 23583640, 21173096, 19631345, 22809707, 23250325, 22989505
- TNF: PMID 23275311, 20858481, 20097734, 20034685, 22785006, 22353921
- SOD1: PMID 22429589, 20696189, 22993997, 24984153, 22575281, 21561620
- CCL20: PMID 25010049, 22583375, 23239110, 21824198, 22305382, 22915623
- PTK2B: PMID 24289538, 21132409, 21624609, 20361961, 24535918, 21654332
- IGLL2P: PMID 25072244, 21058895, 24044011, 21122200, 22836071, 24161142
- KAT5: PMID 20589733, 24024900, 20096260, 21226269, 22197001, 22846213
- SHBG: PMID 24006037, 24979303, 23602289, 23743804, 20467269, 22560392
- GJA1: PMID 23618917, 23618917, 23978459, 20117462, 20117462, 24825742
- PVALB: PMID 21334433, 21624078, 22036108, 21606827, 24396699, 19887846
- NFKB2: PMID 22911825, 20639051, 22694979, 22038096, 24083846, 22907037
- OPTN: PMID 25010049, 24629144, 24629144, 22345378, 20870757, 21827677
- TNFSF11: PMID 21055594, 24039733, 23594090, 21741279, 22801558, 23079134
- ASRGL1 (asparaginase and isoaspartyl peptidase 1): PMID 22426045, 24100891, 25083816, 24937450, 24455467, 21063102
- TP53: PMID 20508068, 23583370, 20043868, 23933099, 20004738, 21304979
- TM7SF2: PMID 21045210, 23041512, 23041512, 20821229, 23059402, 23059402
- MMP2 (matrix metallopeptidase 2): PMID 23510472, 22451024, 22402418, 22402418, 23913656, 21448567
- BMP2: PMID 24691672, 23102098, 24555011, 24291703, 20045497, 23260085
- CD40LG: PMID 19631970, 20972697, 22476993, 22194758, 24309227, 22113625
- APP: PMID 23954171, 20451219, 23923642, 23923642, 20890992, 20890992
- F9: PMID 19631970, 21035882, 21906902, 21311899, 23129602, 24041741
- POLD4: PMID 24080182, 20689074, 21952298, 22974804, 22796581, 23900131
- NONO: PMID 21730017, 23334403, 22990330, 23558220, 23944632, 22074824
- EPHB2: PMID 21236270, 23072789, 22386866, 20188205, 24367099, 23690956
- PLA2G7: PMID 22024276, 22024276, 24401221, 23337838, 22797450, 23217243
- BTF3P11: PMID 21055594, 21431270, 22399266, 24307429, 21404893, 23594090
- IL4: PMID 23816135, 23533763, 21181364, 24269182, 23290865, 22583375
- ARSA: PMID 20452619, 22228165, 20304347, 21371451, 20466693, 22409214
- AKR1B1: PMID 24531695, 19953500, 22333565, 22971202, 23335094, 21984972
- MTOR: PMID 20974732, 24184927, 23817226, 23026078, 23622585, 24930972
- MMP9: PMID 23087098, 22476993, 22194758, 23913656, 22640405, 20508068
- IL10: PMID 21440087, 24169290, 24169290, 22102723, 21367616, 22841841
- KLF2: PMID 25010049, 20737288, 20606606, 22031447, 22182511, 23002242
- ABCG2: PMID 21425956, 25084202, 21447733, 23256625, 20367534, 23876492
- RUNX2: PMID 24292987, 23934055, 23500059, 24100891, 22341085, 21427842
- AMELX: PMID 23141812, 23129602, 24161333, 23083772, 24481874, 23141813
- AURKB: PMID 23954171, 24978142, 22520230, 23123463, 22318884, 24564652
- LPA: PMID 23903772, 23100282, 20965889, 24509273, 22230323, 23726972
- IL6: PMID 21145172, 21145172, 20921085, 23466655, 21371679, 21371679
- RETN: PMID 22534631, 20810407, 20507274, 22943927, 22956052, 23498310
- CYP2C8: PMID 24156754, 23148630, 22594507, 21630612, 24653785, 21332946
- TPM3: PMID 20127562, 24734312, 24865757, 24851052, 24777633, 24751931
- SERPINB2 (serpin family B member 2): PMID 22645493, 22658637, 24080592, 22068809, 21524281, 21524281
- ABCG1: PMID 21417795, 22772754, 23846804, 20860464, 22363809, 20671065
- CCN2: PMID 22286441, 24192280, 20117462, 23527830, 20936727, 22932337
- KDR (kinase insert domain receptor): PMID 21307798, 21307798, 20395233, 20035077, 20155363, 20211468
- FES: PMID 20034462, 24598781, 24146616, 21918126, 22949548, 20463291
- AGT: PMID 20489687, 24528930, 20117462, 22253567, 23909923, 20809215
- GCK: PMID 20586112, 20160265, 20938462, 21453350, 21571344, 20073066
- CAV3: PMID 22792801, 20663016, 19895202, 22850448, 22796581, 23996201
- HLP (hyperkeratosis lenticularis perstans): PMID 20103024, 22243420, 23732466, 23732466, 23726291, 22422642
- EGFR: PMID 21411446, 19895202, 21245384, 20359552, 20124108, 21688263
- CHDH: PMID 22658124, 23299639, 19968904, 20716235, 20816586, 21130802
- MPO: PMID 19926543, 21635264, 20858481, 23747588, 20452610, 20639051
- MTR: PMID 20146058, 21908483, 24655729, 22161428, 21921071, 19948167
- PCSK9: PMID 23296165, 22610724, 24366071, 24694531, 21417623, 22019884
- PTX3: PMID 22617341, 24637411, 24637411, 21345291, 22740508, 22740508
- ABCC2: PMID 23100282, 21447733, 24909372, 19823813, 20367534, 22186618
- VCAM1: PMID 20351266, 21797102, 21349799, 23554922, 23554922, 23533763
- RHO: PMID 24398101, 21245399, 21457486, 21777583, 24401229, 23049727
- CASP8 (caspase 8): PMID 19432822, 25023790, 21910007, 23434428, 22974127, 21977987
- GYPE: PMID 22749334, 22749334, 21518985, 24878976, 21990243, 21990243
- IL2: PMID 21372302, 21441616, 22935083, 23950601, 21827677, 21623963
- ATP8A2 (ATPase phospholipid transporting 8A2): PMID 19916706, 23044602, 24882538, 23335799, 23624330, 22349292
- APOB: PMID 24498611, 22017319, 20649626, 22075277, 23053881, 23734746
- LPL: PMID 21417623, 24401228, 22772754, 22520230, 21963953, 23053881
- F7: PMID 24080592, 21392096, 22716204, 21477071, 21273666, 21118403
- CCL4L2: PMID 23580143, 21309808, 22056374, 23792106, 24423094, 20669679
- ATP6V0A2: PMID 22105171, 22105171, 22449146, 22449146, 24370551, 24370551
- COX8C: PMID 24459067, 24438607, 22789904, 22689023, 23083056, 20538289
- ATP4A: PMID 22520915, 24236472, 24211013, 22646167, 22857947, 24239201
- PON2: PMID 23141585, 20589733, 20096260, 22846213, 23007074, 24174878
- PNPLA3: PMID 20056223, 22658637, 24095632, 20424363, 20684825, 21955403
- HBB: PMID 23459022, 24105712, 22321120, 24305522, 21440866, 21334433
- HMOX1: PMID 21968084, 20171361, 20171361, 22820842, 20018301, 20018301
- LSS: PMID 23188522, 24878988, 24878988, 24758955, 21990243, 21990243
- DIANPH: PMID 21252582, 24192280, 20236720, 21952298, 23066433, 22364065
- PLA2G15 (phospholipase A2 group XV): PMID 24792742, 24433620, 24524601, 20684825, 23289728, 23154753
- STAT3: PMID 23130901, 23130901, 23690956, 20158569, 23075630, 22835616
- PTEN: PMID 23973711, 23406839, 20060890, 22074824, 23139750, 22720799
- MAPK3 (mitogen-activated protein kinase 3): PMID 24080182, 23618917, 23072789, 20614159, 23352311, 21198644
- RAC1: PMID 23085091, 20211865, 24028188, 20117462, 21334995, 21841162
- MMP13: PMID 20417291, 20417291, 23250670, 21720458, 21427842, 21427842
- ITGB2: PMID 23364431, 21173096, 23590933, 22664113, 21441352, 22809707
- CXXC1 (CXXC finger protein 1): PMID 24307429, 21109955, 20545695, 21194993, 21404893, 23094676
- FTH1: PMID 21640350, 21732624, 20413733, 20413733, 23243438, 24755036
- KRT5: PMID 20938914, 21480313, 19882233, 24393340, 22280202, 22243480
